Organism: Homo sapiens
Source: Harmonizome dataset HMDB Metabolites of Enzymes
Set type: metabolite
Association: protein-metabolite associations by manual literature curation
Measurement: association by literature curation

Genes (34):
APOA1, APOA4, APOA5, APOB, APOC3, APOE, CD36, CEL, CES1, CETP, CPT1A, CPT1B, CPT2, DGAT1, DGAT2, LIPA, LIPC, LIPE, LIPF, LIPG, LPL, MGLL, MOGAT1, MOGAT2, MOGAT3,
MTTP, P4HB, PLB1, PNLIP, PNLIPRP1, PNLIPRP2, PNPLA3, PNPLA4, SLC27A1

Gene list: TG(22:1(13Z)/18:4(6Z,9Z,12Z,15Z)/18:3(6Z,9Z,12Z))
Link: http://www.hmdb.ca/metabolites/HMDB51819
